Disease: Penoscrotal Transposition
Species: Homo sapiens
Database: Rat Genome Database disease ontology annotations
Identifier: DOID:9007764
Synonyms: Congenital transposition of the penis; Prepenile scrotum
Parent terms: is a urethral disease; is a Multiple Abnormalities
Evidence codes: IAGP association of genotype and phenotype

Genes annotated directly (1):
- MID1 (midline 1): IAGP from ClinVar PMID:25741868
